# GNPTG

Organism: Homo sapiens
Source: miEAA, miRTarBase mature

microRNAs (28):
- hsa-miR-1273h-5p
- hsa-miR-1292-3p
- hsa-miR-149-3p
- hsa-miR-1827
- hsa-miR-1910-3p
- hsa-miR-2467-3p
- hsa-miR-30b-3p
- hsa-miR-3192-5p
- hsa-miR-3612
- hsa-miR-3689a-3p
- hsa-miR-3689b-3p
- hsa-miR-3689c
- hsa-miR-377-5p
- hsa-miR-4257
- hsa-miR-4537
- hsa-miR-455-3p
- hsa-miR-4728-5p
- hsa-miR-6086
- hsa-miR-6499-3p
- hsa-miR-650
- hsa-miR-6511a-5p
- hsa-miR-6516-5p
- hsa-miR-6779-5p
- hsa-miR-6780a-5p
- hsa-miR-6785-5p
- hsa-miR-6799-5p
- hsa-miR-6883-5p
- hsa-miR-7106-5p
